Gene class: Elevated expression in Luminal cells (cell type group)
Species: Homo sapiens
Database: Human Protein Atlas

Genes (201):
- ADAMTS8: (cell type enhanced, 29.9 nCPM)
- ADGRA2: (cell type enhanced, 83.1 nCPM)
- ADRA2B: (cell type enhanced, 8.8 nCPM)
- AFF3: (cell type enhanced, 1980.4 nCPM)
- ALCAM: (cell type enhanced, 1651.0 nCPM)
- ALPG: (cell type enhanced, 1.2 nCPM)
- ANKRD30A (ankyrin repeat domain 30A): (cell type enriched, 828.3 nCPM)
- APELA: (cell type enhanced, 12.8 nCPM)
- APOL1: (cell type enhanced, 296.6 nCPM)
- APOL2: (cell type enhanced, 119.7 nCPM)
- APOL4: (cell type enhanced, 104.2 nCPM)
- ARHGAP40: (cell type enhanced, 38.0 nCPM)
- ARHGEF35: (cell type enhanced, 6.5 nCPM)
- ASRGL1: (cell type enhanced, 518.2 nCPM)
- ASTL: (cell type enhanced, 72.1 nCPM)
- ATF3: (cell type enhanced, 1837.3 nCPM)
- ATP11A: (cell type enhanced, 1206.9 nCPM)
- AZGP1: (cell type enhanced, 2494.0 nCPM)
- BAMBI: (cell type enhanced, 290.5 nCPM)
- BATF: (cell type enhanced, 344.2 nCPM)
- BRF2: (cell type enhanced, 51.0 nCPM)
- C16orf96: (cell type enhanced, 17.6 nCPM)
- C1orf74: (cell type enhanced, 9.8 nCPM)
- CAMK1G: (cell type enhanced, 20.4 nCPM)
- CDH16: (cell type enhanced, 91.2 nCPM)
- CDKN2AIP: (cell type enhanced, 409.9 nCPM)
- CDSN: (cell type enhanced, 2.7 nCPM)
- CEP15: (cell type enhanced, 122.0 nCPM)
- CLCF1: (cell type enhanced, 57.9 nCPM)
- CLDN22: (cell type enriched, 135.1 nCPM)
- CLDN3: (cell type enhanced, 1459.2 nCPM)
- CLIP2: (cell type enhanced, 274.6 nCPM)
- CNDP2 (carnosine dipeptidase 2): (cell type enhanced, 437.9 nCPM)
- CRACR2B: (cell type enhanced, 207.2 nCPM)
- CRISP3: (cell type enhanced, 1305.2 nCPM)
- CST9: (cell type enhanced, 1.0 nCPM)
- CXCL13: (group enriched, 509.4 nCPM)
- CYP26A1: (cell type enhanced, 30.7 nCPM)
- CYP4F8 (cytochrome P450 family 4 subfamily F member 8): (cell type enhanced, 2.9 nCPM)
- DLX5: (group enriched, 274.1 nCPM)
- DLX6: (cell type enhanced, 37.7 nCPM)
- EFHD1: (cell type enhanced, 452.1 nCPM)
- ELOVL7: (cell type enhanced, 351.5 nCPM)
- ELP3: (cell type enhanced, 230.8 nCPM)
- EMILIN2: (cell type enhanced, 241.5 nCPM)
- EN2: (cell type enhanced, 7.4 nCPM)
- ENPP3: (cell type enhanced, 934.0 nCPM)
- ENSG00000256514: (cell type enhanced, 8.1 nCPM)
- ENSG00000267748: (cell type enhanced, 19.2 nCPM)
- ENSG00000267952: (cell type enhanced, 4.3 nCPM)
- ENSG00000273088: (cell type enhanced, 17.9 nCPM)
- ENSG00000286268: (cell type enhanced, 6.2 nCPM)
- ENSG00000288520: (cell type enhanced, 61.4 nCPM)
- ENSG00000288637: (cell type enhanced, 11.7 nCPM)
- ENSG00000289700: (cell type enhanced, 45.9 nCPM)
- EVA1B: (cell type enhanced, 228.3 nCPM)
- FAM110C (family with sequence similarity 110 member C): (cell type enhanced, 250.3 nCPM)
- FGF18: (cell type enhanced, 61.9 nCPM)
- FOXA1: (cell type enhanced, 195.9 nCPM)
- GABRP: (cell type enhanced, 633.7 nCPM)
- GATA3: (cell type enhanced, 487.8 nCPM)
- GBA3: (cell type enhanced, 157.5 nCPM)
- GDA: (group enriched, 2092.8 nCPM)
- GJC3: (group enriched, 43.8 nCPM)
- GLRA3: (cell type enhanced, 55.4 nCPM)
- GLYATL3: (cell type enhanced, 3.5 nCPM)
- GMNN: (cell type enhanced, 312.7 nCPM)
- GPRC5D: (cell type enhanced, 23.8 nCPM)
- HCAR1: (cell type enhanced, 15.6 nCPM)
- HGD: (cell type enhanced, 179.8 nCPM)
- HMGCR: (cell type enhanced, 467.8 nCPM)
- HSD11B1: (group enriched, 324.6 nCPM)
- ID3: (cell type enhanced, 48.9 nCPM)
- IDO1: (cell type enhanced, 314.5 nCPM)
- IDO2: (group enriched, 316.5 nCPM)
- IFIT2: (cell type enhanced, 170.9 nCPM)
- IGF2BP2 (insulin like growth factor 2 mRNA binding protein 2): (cell type enhanced, 1276.8 nCPM)
- IL17REL: (cell type enhanced, 22.9 nCPM)
- IL19: (cell type enhanced, 23.7 nCPM)
- IL20: (group enriched, 17.8 nCPM)
- IL36R: (cell type enhanced, 92.6 nCPM)
- IL6: (cell type enhanced, 715.7 nCPM)
- INHBB: (cell type enhanced, 81.8 nCPM)
- IRX3: (cell type enhanced, 181.4 nCPM)
- ITGB8: (cell type enhanced, 1866.7 nCPM)
- KCNG3: (cell type enhanced, 170.3 nCPM)
- KLK14: (cell type enhanced, 5.5 nCPM)
- KRT31: (cell type enhanced, 3.2 nCPM)
- LEFTY1: (cell type enhanced, 414.3 nCPM)
- LGR5: (cell type enhanced, 280.2 nCPM)
- LIF: (cell type enhanced, 286.7 nCPM)
- LIPG (lipase G, endothelial type): (cell type enhanced, 118.8 nCPM)
- LNX1 (ligand of numb-protein X 1): (cell type enhanced, 500.4 nCPM)
- LPAR3: (cell type enhanced, 124.8 nCPM)
- LRRC41: (cell type enhanced, 986.1 nCPM)
- LURAP1 (leucine rich adaptor protein 1): (group enriched, 169.2 nCPM)
- LURAP1L: (cell type enhanced, 302.7 nCPM)
- MACC1: (cell type enhanced, 741.0 nCPM)
- MB21D2: (cell type enhanced, 332.1 nCPM)
- MET: (cell type enhanced, 524.5 nCPM)
- MGP: (cell type enhanced, 10283.4 nCPM)
- MMP26: (group enriched, 60.1 nCPM)
- MSX1: (group enriched, 554.4 nCPM)
- MSX2: (cell type enhanced, 75.1 nCPM)
- MT1F: (cell type enhanced, 1589.2 nCPM)
- MT1G: (cell type enhanced, 16037.4 nCPM)
- MT1H: (cell type enhanced, 3833.5 nCPM)
- MT1HL1: (cell type enhanced, 3.5 nCPM)
- MT1M: (cell type enhanced, 2055.1 nCPM)
- MUCL1: (cell type enriched, 7511.2 nCPM)
- MYO10: (cell type enhanced, 973.4 nCPM)
- NALF2: (cell type enhanced, 7.9 nCPM)
- NDP: (group enriched, 40.5 nCPM)
- NT5DC4: (group enriched, 11.8 nCPM)
- NUP210L: (cell type enhanced, 82.8 nCPM)
- OBP2B: (group enriched, 4.6 nCPM)
- OPRK1: (cell type enhanced, 12.8 nCPM)
- OR5AU1: (cell type enhanced, 5.0 nCPM)
- P3R3URF-PIK3R3: (group enriched, 177.3 nCPM)
- PAX2: (group enriched, 543.6 nCPM)
- PAX8: (cell type enhanced, 781.4 nCPM)
- PCDH10: (cell type enhanced, 85.2 nCPM)
- PI15: (group enriched, 157.8 nCPM)
- PISD (phosphatidylserine decarboxylase): (cell type enhanced, 418.0 nCPM)
- PLAT: (cell type enhanced, 290.0 nCPM)
- PLLP: (cell type enhanced, 214.5 nCPM)
- POMGNT1: (cell type enhanced, 258.8 nCPM)
- POU5F1B: (cell type enhanced, 2.6 nCPM)
- PSAT1: (cell type enhanced, 337.1 nCPM)
- PSORS1C2: (cell type enhanced, 2.5 nCPM)
- PTGS1: (cell type enhanced, 498.1 nCPM)
- PTHLH: (group enriched, 155.1 nCPM)
- PYDC1: (cell type enhanced, 2.7 nCPM)
- RAD54L: (group enriched, 488.7 nCPM)
- RAI2: (cell type enhanced, 120.8 nCPM)
- RASD1: (cell type enhanced, 436.1 nCPM)
- RBM44: (group enriched, 37.5 nCPM)
- REN: (cell type enhanced, 27.0 nCPM)
- RHEX: (cell type enhanced, 1014.0 nCPM)
- RHPN2: (cell type enhanced, 391.3 nCPM)
- RIMKLB: (group enriched, 1415.4 nCPM)
- RIPK4: (cell type enhanced, 282.3 nCPM)
- RNASET2: (cell type enhanced, 720.9 nCPM)
- RNF183: (cell type enhanced, 39.5 nCPM)
- RRAD: (cell type enhanced, 480.4 nCPM)
- RXFP1: (group enriched, 364.6 nCPM)
- SCGB1D2: (cell type enhanced, 4582.6 nCPM)
- SCGB2A1: (group enriched, 1609.4 nCPM)
- SCGB2A2: (group enriched, 1297.6 nCPM)
- SCUBE2: (cell type enhanced, 139.7 nCPM)
- SERPINA5: (cell type enhanced, 31.9 nCPM)
- SFI1: (cell type enhanced, 288.9 nCPM)
- SGMS2: (cell type enhanced, 788.7 nCPM)
- SHISA2: (cell type enhanced, 42.2 nCPM)
- SIGLEC15: (cell type enhanced, 6.6 nCPM)
- SIX4: (cell type enhanced, 61.6 nCPM)
- SLC26A2: (group enriched, 1205.4 nCPM)
- SLC30A2: (cell type enhanced, 121.6 nCPM)
- SLC39A14: (cell type enhanced, 588.4 nCPM)
- SLC39A6: (cell type enhanced, 533.6 nCPM)
- SLC3A1: (cell type enhanced, 152.0 nCPM)
- SLC45A4 (solute carrier family 45 member 4): (cell type enhanced, 368.9 nCPM)
- SLC7A4: (cell type enhanced, 2.8 nCPM)
- SNX9: (cell type enhanced, 2424.3 nCPM)
- SOX17: (group enriched, 604.9 nCPM)
- SPDEF: (cell type enhanced, 167.6 nCPM)
- SPINK8: (cell type enhanced, 22.0 nCPM)
- SPINT3: (group enriched, 10.1 nCPM)
- SRARP: (group enriched, 47.3 nCPM)
- STC1: (cell type enhanced, 286.1 nCPM)
- STC2: (cell type enriched, 628.9 nCPM)
- STX18: (cell type enhanced, 463.4 nCPM)
- SULT1E1: (cell type enhanced, 44.6 nCPM)
- SYNJ2 (synaptojanin 2): (cell type enhanced, 439.0 nCPM)
- TAF4B: (cell type enhanced, 439.6 nCPM)
- TAF8: (cell type enhanced, 257.0 nCPM)
- TAS1R1: (cell type enhanced, 30.6 nCPM)
- TFPI2: (cell type enhanced, 755.7 nCPM)
- TM4SF18: (cell type enhanced, 73.4 nCPM)
- TMEM101: (group enriched, 777.2 nCPM)
- TMEM26: (cell type enhanced, 29.6 nCPM)
- TRAV13-2: (cell type enhanced, 1.6 nCPM)
- TRIM25: (cell type enhanced, 259.6 nCPM)
- TRPS1: (cell type enhanced, 1683.2 nCPM)
- TSPAN12: (cell type enhanced, 184.2 nCPM)
- TTC6: (cell type enhanced, 407.8 nCPM)
- TTLL8: (group enriched, 23.6 nCPM)
- TUNAR: (cell type enhanced, 39.5 nCPM)
- TXNDC16: (cell type enhanced, 350.1 nCPM)
- UGT2B11: (group enriched, 24.4 nCPM)
- UGT2B7: (cell type enhanced, 1392.9 nCPM)
- UPK1B: (cell type enhanced, 122.6 nCPM)
- USP43: (cell type enhanced, 163.0 nCPM)
- VTCN1: (cell type enhanced, 239.7 nCPM)
- WLS: (cell type enhanced, 551.5 nCPM)
- WWC1: (cell type enhanced, 949.9 nCPM)
- XBP1 (X-box binding protein 1): (cell type enhanced, 3629.7 nCPM)
- ZC3HAV1: (cell type enhanced, 738.9 nCPM)
- ZNF114: (cell type enhanced, 25.6 nCPM)
- ZNF689: (cell type enhanced, 55.2 nCPM)
- ZNF816-ZNF321P: (cell type enhanced, 13.5 nCPM)
